HEEL BONE MINERAL DENSITY
Homo sapiens, Enrichr library GWAS Catalog 2025

Set type: genes mapped to variants associated with a trait
Resource: https://www.ebi.ac.uk/gwas

Genes (715):
HMGCLL1, PRKD3, LEKR1, PRXL2A, WNT7B, SOST, FAM168A, OTUD4, RNF212, ATF7, APOLD1, MBNL1, EMP2, FLI1, CCDC170, CTPS1, TRPC4AP, LRRC8C, CYP19A1, PCNX3, PHF13, BMP2, PKDCC, EPS8L3, ANKRD7,
TBX4, DMP1, LMX1B, ZNF484, RBMS3, EN1, MTOR, CPEB4, ZNF436, MKLN1, PCGF3, NAA38, RAB35, TPCN2, GNRH1, TMEM119, TNFRSF11B, N4BP2L2, KLHL17, MPDZ, MEIS1, TBXAS1, DICER1, VTI1A, MSMO1,
KLF4, DLG1, PRSS23, AHCY, SLC14A2, MARCHF2, ACKR3, SUPT3H, SLC28A1, SP7, FAM234A, SGCA, LCORL, SORL1, COL11A1, ATG7, NIBAN2, PCNT, MMP9, ARID5B, RAB11FIP4, NT5C2, RGS9, KLF6, FOXK1,
POLR1F, PPCDC, CNTLN, EBF1, CRPPA, ZNF75A, CMIP, PDGFC, ITGA9, TMEM92, PKD1, TEAD1, ACYP2, NPR2, CCDC34, SERPINC1, PLEKHM3, BICC1, TGFBR3, CREBBP, SLC8A1, ZNF800, AIF1, SUN2, LUC7L,
MYRF, ITCH, TLE3, GFRAL, ADCY9, NGEF, EXOC3L2, KLHL38, ZNF689, PXK, SRP54, ARID1A, CALCRL, SEM1, NDP, KDR, CCDC91, RHCE, CELSR2, AGMO, SDHAF3, SLCO1B1, ITIH4, GORAB, EPDR1,
SLC27A5, PAPSS2, GLIS2, PLPPR3, AQP1, TIMP2, IQGAP1, LNX1, ZNF318, KIAA1671, DCDC1, FLCN, TSPAN12, KIAA1549, CLIC4, ZNF704, UBE2E3, UBE2L3, TACR3, ETFA, SULT1E1, FADS2, JAZF1, EXOSC10, BCL11A,
HMGA2, FAM111A, FCHO2, SYNPO2, ZNF366, COX4I2, PTS, LRP6, PRKCE, YAP1, ZNF638, MPP7, ADAMTSL1, GARRE1, BCAS3, SLC4A4, MTA1, WNT4, AMZ1, HNRNPUL1, TENT5A, ZBTB7C, SEH1L, BCL2, GLDN,
HOXD11, BARX1, TNFRSF11A, ADAM12, TCF7L2, AP1B1, DOT1L, HOXA10-HOXA9, CLDN14, CDK2AP1, FMN2, ODAD2, PRKD2, KIAA2012, MARK3, RASGRF2, CYP3A7-CYP3A51P, TNFRSF19, IGFBP7, REST, PLPP1, ARHGAP26, FAT3, RAB5A, RSPO3,
PEX14, AKAP12, WNT16, ACTRT2, ERC2, BANF2, PTPRZ1, DUSP5, GAS1, CLYBL, BAZ1A, DHRS12, HAO1, MC4R, ALPL, CATSPER3, PTPRD, XKR9, PPP1CB, FGFRL1, CLMP, IGDCC4, INPP5A, KLF2, SLC29A1,
SSPN, SPG7, RASSF8, COL21A1, JAG1, SMARCD3, SBNO2, FHOD3, RGCC, OSM, SETBP1, LHX9, MAP4K5, SMG1, RAP1GAP, XBP1, LIF, DDN, CPN1, NFIA, LDB3, ARHGAP25, SAV1, TMEM43, ADH1B,
B4GALNT3, IRF2BP2, OTUD7B, GJA1, NRAP, MACF1, ZCCHC24, SOX5, PSEN2, MMP2, MRC2, ITGB5, CHD4, HS6ST1, CCR1, DST, NAGLU, QNG1, KIF25, UBE3D, TRIM71, HRH1, TRIM2, CYFIP1, LRFN2,
CREB5, KREMEN1, ACTL7B, PRPF40A, NAV3, CGB7, CACNA1C, ZAN, TMED10, KIAA1614, KDF1, ISYNA1, IRS1, RGMA, WIPF3, IKZF2, E2F1, FAT1, CD109, HOXC9, TANC1, DNMT3A, CDK6, CCDC6, MYLK4,
MIMS1, LGR4, SYNE1, USP8, DNM3, SMAD9, FOXQ1, LINC02210-CRHR1, ZNF827, ZBTB25, DENND1A, RAB28, VEGFA, FBN2, RAB11FIP3, FBLIM1, CELSR1, FMNL2, JHY, ASXL2, ABRAXAS2, RSPO2, KLF11, TULP4, CDH6,
RPS12, SATB2, IRS2, TCF4, SEPTIN11, CTNNB1, NFATC1, H4C3, KLF9, FAM3C, ERG, STK3, CRB1, PLPP3, MKX, ACHE, KCNE2, RIPOR1, MAP2K2, GPBAR1, FOXN3, PAPPA, WLS, DAAM2, PRKAR2A,
CES3, PALMD, GPAT3, SMARCAD1, SPTBN1, PIEZO1, BIN3, PPARG, ARSB, SGIP1, ATXN7L1, TET2, CTLA4, TLK2, LRRC1, MCPH1, PGS1, NXN, ATAD1, ASRGL1, HCN4, AHNAK, MATCAP1, ERLIN1, ZNF783,
SNX29, ACSF2, DPP8, EYA4, AURKAIP1, ZFP36L2, GAS7, EPHA4, WNT1, IGF2BP2, PDE7B, MMP16, AGAP2, TIAM2, C2CD2L, BMP5, ADCY5, ITK, ADAMTS14, EMP1, ARHGAP18, RSL1D1, RERE, RANGAP1, SPAG9,
ABO, ZBTB17, ARRDC2, MICA, NCAM1, SYN2, EIF3E, TRIM27, KMT2D, SPEN, PKNOX2, RFNG, XRN1, RPS6KA5, ICA1L, RBPJ, HABP2, ARHGEF11, ZHX3, ZBTB40, MRPL28, TBX15, FBLN5, TNFSF11, MTCL3,
ANXA13, SMOC1, PLB1, TMEM18, PSMB3, CYP26A1, CADM1, FRS2, MS4A6A, FOXK2, UBAP2, SEMA6D, EYA1, SLC38A9, ZNF423, ARHGAP15, GNG7, DISP1, HDAC4, APC, CDK15, HIVEP3, STK10, BAD, ANKFN1,
SLC5A11, MICALL1, FBXW5, SFRP4, PRRX1, LTBP3, VAPA, NTN1, ESR1, ENDOD1, TSPAN9, RUNX1, SLC37A2, ZBTB38, XRCC4, NFIC, ITGA1, SHBG, SSH2, DENND2B, FRMD7, TGFA, HHIP, KCND2, CLIC5,
CAMSAP2, CORO6, MSRB3, ISL1, TMEM135, EHD4, DEPTOR, THBS3, FAM133B, BMP4, DYNC1I1, EPSTI1, TMEM263, IGHMBP2, SYN3, GREM2, GPC6, ANAPC4, COL6A3, MUSK, FABP6, KICS2, MERTK, SOBP, RAD51B,
PPP6R2, USP31, FAM227A, CPED1, UROC1, ARF3, FAM174A, SCNN1G, BCL2L11, NFIX, CORO7-PAM16, COL1A1, MRPS28, ARL14EP, COL1A2, FTO, FOXO1, PTCH1, POLG2, TCIRG1, MGMT, MYH9, NEK6, PKN2, NOS1AP,
L3MBTL3, POLR2A, HHAT, ADAMTS6, ADGRD1, NEGR1, GMDS, TRABD2B, CYLD, SERTAD2, CYBRD1, FAM9B, ZZEF1, PHLDB1, CD68, GHR, FBXL2, PTX4, ZBTB10, RARB, NFAT5, ACTR2, ABR, MLPH, SMAD7,
TRPS1, PLEKHG4, IRX5, TRMT11, BMPR1B, RUNX1T1, VPS13B, PJA2, CRADD, CNOT4, SLX4IP, LLGL2, COLEC10, EVX1, RIPK3, GTF2I, ZNF460, DLC1, SEMA3E, SPIN3, PTPRJ, ERO1A, FZD7, SHLD1, ANK3,
PHF2, ITGB2, GPATCH1, DPYD, AFF1, SEPTIN5, FAM110D, PDE8A, MSH6, PLAG1, DOCK9, RFX2, WWC2, EYA2, PELO, TGFB2, EEF2K, CTTNBP2NL, DGKG, RREB1, USP36, ARHGAP24, RHPN2, PLXDC2, CPLX1,
SPATA13, AXIN2, ARID1B, NEBL, PDHX, BNC2, KLF12, SPACDR, FXYD4, NFE2L1, CABLES1, TXNDC9, CYB5B, VTN, LPAR3, THRB, DLX5, PRELID1, KAT5, LRP5, TGFBR2, ZNF438, HSPA4, SUSD5, SIRAL2,
CRTC3, THADA, MMP14, FOSB, SH3RF3, MEPE, CYP26B1, HIPK1, STAT5A, ZNRF3, DOCK8, NUFIP2, PKD2L1, TBX3, SLC4A2, SOX6, DAB2, HECW2, WNT2B, ZFHX3, NAV1, HOXA11, LRMDA, FBXW4, COTL1,
SEMA3D, GRB10, INSC, RHOJ, LRP4, TRIB2, FOXC1, ASTN2, AXIN1, SLC1A3, SMAD3, MBL2, ATXN10, MYO1A, PTPDC1, TMT1A, AXL, CAPZB, DCN, DGKB, MGP, EPB41L2, SEPTIN9, SNX13, IDUA,
BAHCC1, HS3ST3B1, DCAKD, JUP, FRZB, RBM5, ZBED4, TMEM26, KCNMA1, STARD3NL, SEMA3A, MED13L, ANAPC1, ITPR2, ZFAT, RPRM, TCF7L1, RAB18, NAB1, LITAF, CSNK1G3, PPM1H, INSIG2, TMTC2, SALL1,
SMG6, HDAC5, SPIDR, TXLNB, MEOX2, USP3, HLA-A, MMD, SF3A3, FERD3L, BTBD16, PCOLCE2, PPARD, FAR2, ZNF469
